GDP-fucose import into Golgi lumen
Caenorhabditis elegans, Gene Ontology annotations

The directed movement of GDP-fucose into the Golgi lumen. GDP-fucose is a substance composed of fucose in glycosidic linkage with guanosine diphosphate.

Identifier: GO:0036085
Synonyms: GDP-fucose import into Golgi; GDP-fucose transport across Golgi membrane; GDP-fucose transport into Golgi lumen
Parent terms: is a GDP-fucose transmembrane transport; is a cytosol to Golgi apparatus transport
Aspect: biological process
Evidence codes: IBA biological aspect of ancestor

Genes annotated directly (2):
- nstp-10 (GDP-fucose transporter;Sugar phosphate transporter domain-containing protein): involved in, IBA
- nstp-9 (Sugar phosphate transporter domain-containing protein): involved in, IBA
